Congo red BOSS
Homo sapiens, Enrichr library DSigDB

Set type: genes related to a drug: targets, kinase assay hits, perturbation signatures and literature links
Resource: http://tanlab.ucdenver.edu/DSigDB/DSigDBv1.0/

Genes (20):
- AHR (aryl hydrocarbon receptor)
- ALB (albumin)
- APP (amyloid beta precursor protein)
- AR (androgen receptor)
- AURKB (aurora kinase B)
- CYLD (CYLD lysine 63 deubiquitinase)
- CYREN (cell cycle regulator of NHEJ)
- INS (insulin)
- LNPEP (leucyl and cystinyl aminopeptidase)
- LYZ (lysozyme)
- NR3C1 (nuclear receptor subfamily 3 group C member 1)
- PHETA1 (PH domain containing endocytic trafficking adaptor 1)
- PRDX2 (peroxiredoxin 2)
- SAA1 (serum amyloid A1)
- SGCD (sarcoglycan delta)
- SLC25A20 (solute carrier family 25 member 20)
- SOD1 (superoxide dismutase 1)
- TAS2R62P (taste 2 receptor member 62, pseudogene)
- TGFBI (transforming growth factor beta induced)
- TTR (transthyretin)
